Organism: Homo sapiens
Source: Orphanet rare diseases and associated genes

Associated genes (1):
- ATM (ATM serine/threonine kinase): disease-causing germline mutation(s) (loss of function), PMID:23946315

Disease: Ataxia-telangiectasia variant
A rare, genetic, persistent combined dystonia characterized by clinical signs similar to ataxia-telangiectasia but with a later (usually adulthood) onset and slower progression. Patients typically present extrapyramidal signs, such as resting tremor, choreathetosis, and dystonia, as the initial symptoms and later often develop mild cerebellar ataxia (with gait usually preserved). Telangiectasia and immunodeficiency may be absent but secondary features of ataxia-telangiectasia, such as risk of malignancy, dysarthria and peripheral neuropathy, are frequently present.
Identifier: ORPHA:370109
Parent terms: is a Persistent combined dystonia
